# P-type proton-exporting transporter activity

Organism: Saccharomyces cerevisiae S288C
Source: Gene Ontology annotations
Aspect: molecular function
Evidence codes: IBA biological aspect of ancestor; IDA direct assay; IEA electronic annotation

Enables the transfer of protons from one side of a membrane to the other according to the reaction: ATP + H2O + H+(in) = ADP + phosphate + H+(out). These transporters use a phosphorylative mechanism, which have a phosphorylated intermediate state during the ion transport cycle.

Genes annotated directly (3):
- VMA16 (H(+)-transporting V0 sector ATPase subunit c''): enables, IDA PMID:11441017
- PMA1 (H(+)-exporting P2-type ATPase PMA1): enables, IDA PMID:17912695; IEA; IBA
- PMA2 (H(+)-exporting P2-type ATPase PMA2): enables, IDA PMID:8396147; IEA; IBA

Identifier: GO:0008553
Synonyms: hydrogen exporting ATPase activity, phosphorylative mechanism; proton-transporting ATPase activity
Parent terms: is a proton transmembrane transporter activity; is a P-type ion transporter activity; is a ATPase-coupled monoatomic cation transmembrane transporter activity
